Set: regulation of phagocytosis
Species: Homo sapiens
Database: Harmonizome dataset GO Biological Process Annotations 2025
Description: Any process that modulates the frequency, rate or extent of phagocytosis, the process in which phagocytes engulf external particulate material. (Gene Ontology, GO_0050764)
Link: http://amigo.geneontology.org/amigo/term/GO:0050764
Set type: biological process
Association: gene-biological process associations from curated gene annotations
Measurement: association by literature curation

Genes (63):
FCER1G RACK1 PTPRJ FCGR2C CLEC7A PRTN3 APOA2 PYCARD DYSF DOCK2 RAB27A SIRPG SYT12 SPACA3 HCK APOA1 AZU1 SLC11A1 SCARB1 GAS6 CD47 IFNG ADIPOQ SPHK1 PLSCR1
FGR ITGAV ABCA7 PTPRC IL15 TLR2 IL2RG SYK LMAN2 PRKCA PLA2G5 FCGR1A FPR2 CYBA SYT7 STAT3 SIRPB1 LYAR LETMD1 MBL2 TULP1 IL2RB CAMK1D CALR IL15RA
FCGR2B TUB PIP4P2 SNX3 TREM2 ARAP1 AHSG SFTPD MERTK GATA2 TGM2 SIRPA FCGR2A
